Organism: Homo sapiens
Source: miEAA, miRPathDB GO Biological process mature

microRNAs (13):
hsa-miR-152-3p hsa-miR-155-3p hsa-miR-200a-3p hsa-miR-200c-3p hsa-miR-22-3p hsa-miR-29a-3p hsa-miR-29b-3p hsa-miR-29c-3p hsa-miR-34a-3p hsa-miR-4720-3p hsa-miR-4804-3p hsa-miR-543 hsa-miR-638

microRNA set: cellular response to leptin stimulus
